# glycine C-acetyltransferase activity

Organism: Rattus norvegicus
Source: Gene Ontology annotations
Aspect: molecular function
Evidence codes: IEA electronic annotation

Catalysis of the reaction: acetyl-CoA + glycine = L-2-amino-3-oxobutanoate + CoA.

Genes annotated directly (1):
- Gcat (glycine C-acetyltransferase): enables, IEA

Identifier: GO:0008890
Parent terms: is a C-acetyltransferase activity; is a amino acid acyltransferase activity
